# ZNF532 (zinc finger protein 532)

Organism: Homo sapiens
Source: ChEA3 tissue library, upper GI
Content: genes co-expressed with the factor in samples of this tissue

Co-expressed genes (300):
KCNA5, MTRF1LP1, CHCHD2P3, RP11-348H3.2, TUBBP9, RP1-140K8.2, MTND1P15, RPL5P7, TNS3, TTC31, RP11-366M4.17, RP11-507K12.1, RP11-15B17.2, SEC31B, ZNRF2P2, TPTE2P1, HLA-DQB2, CFAP418, RP11-576C12.1, ZSCAN9, ZFP1, EEF1AKMT3, RPS2P35, RPL21P112, RP11-1029F8.1,
SYCP2, AMD1P3, MTND6P3, DCN, RP11-48B14.1, RP11-315D16.2, ZNF793, RBMS2, CSNK1G3, HCFC2, BDNF, RPS23P2, IGHVII-23-1, C9orf40, MTND2P32, CH17-431G21.1, HMGN1P10, THSD1, RPL23AP16, MTCL1, PXYLP1, NR1D2, PRND, KLF11, SLITRK6,
CCT4P2, DNM1, AC111200.2, CXCR5, RPL23AP93, APLN, CLEC2B, EPN2, ROBO2, NLGN4X, PRIMPOL, AC104451.2, MRPL10, RP11-629B11.4, RP5-824H1.1, CTC-559E9.2, RP11-686D22.7, PHB1P18, SUMO1P4, RP11-390F4.2, RP11-234B24.5, ZNF529, CEP85, GPR63, RP11-391L3.5,
PAPOLG, DMTF1, RBM12B, CPED1, COPG2, RAP2A, RPA2, ZNF603P, RPS20P21, MFNG, RP11-667M19.9, CHD9, RPL27AP5, RP11-119F7.3, RP11-572P18.1, RP11-631M21.7, AC129778.2, ASB16, C3orf49, MEGF10, RPS4XP19, ALG6, CCNYL2, KRT17P7, ERLEC1,
CTC-559E9.6, RAB6C-AS1, ADAM28, SLC17A7, RP11-934B9.3, CA4, CEP63, HNRNPA1P6, PDCL3P5, NFIB, PPIG, NDUFAF4, ZEB2, APBB3, COL5A2, PPP1R9A, PPM1B, LEFTY2, VCAN, FBXO10, SPOP, PCDH12, RP11-307E17.11, MAP4K2, WDR73,
TCL1B, PTPRD, OLA1P3, L1TD1, CYB5D2, RHOBTB3, HOXA5, CHCHD2P9, RPP40, DERL2, UPB1, SSBP2, FAM169A, BTNL9, KRT17P5, NPM1P50, DMXL1, TSHZ1, SUCLG2P2, PAPSS1, CDH11, SH3BP5, HOXB6, NDUFS1, RP11-627K11.1,
ANGEL2, GIMAP4, OR6K1P, SULF1, DPH5, KRT17P4, PCGF6, ZFYVE16, PTPN7, GJA4, RP11-462L8.2, RPS3AP29, GP6, CLEC4GP1, DPY19L4, LRP1B, CDC23, RPSAP13, LRRC37A7P, DLC1, H3C6, YARS2, CDH5, DMXL2, VPS35L,
RPL7AP71, TSC1, RP11-564A8.4, VWCE, FGF10, PARP16, RPL21P32, GASK1B, GTF2IP11, FLT4, PEG3, CHRNA1, RP11-1023L17.1, UNC5C, KATNBL1, XXYLT1, MAU2, NPHS1, PCDH7, ZNF608, MOG, ADGRL4, ELK3, ZNF682, RP11-566K19.12,
NYNRIN, RPL10P1, MYO19, SLC33A1, PGF, COQ5, AP3B2, MKNK1, RALBP1, RP5-1056L3.3, TNFRSF25, L3MBTL4, DPYSL4, RPS15AP1, HINFP, ZMAT4, TNRC6A, CDK6, GABRA3, TCF12, SCN9A, FBN1, GLIS2, TSPAN16, DGKK,
RP11-759F5.1, ORMDL2, BBS10, POTEH, ZNF708, HSD11B2, GFPT1, CACHD1, RP13-130D24.1, TERF1P5, RP11-163G10.4, RP11-1012A1.4, TMX1, DSTYK, LIMS3, ATCAY, ARCN1, HES4, CEP44, KIAA0825, CROCCP4, L3MBTL1, ST13P6, FHIP2A, RPL21P116,
REV1, GPAA1P1, LAMA4, CCZ1, PCMTD1, CLEC1A, GPR137, FAM151B, OPRM1, PCDHGB8P, RPL19, MSL3, ERI1, KDR, SGCB, TNKS, ZNF20, RP1-199J3.5, ADAMTS2, TCF21, FAM197Y7, ETFRF1, PSMC3IP, B9D1, ADGRL3,
RP11-1109M24.7, RHNO1, ZNF543, SPIN2A, PDE4B, FAM197Y3, C4orf33, WDR11, ADH5, ZNF280D, LUM, SPINK13, LRRC7, S100A13, TIMM10, ZNF235, NAA80, RPL21P7, JMJD1C, EEF1A1P1, RPL10, GDPD5, TDP2, SEPTIN2, ADCY4
